Set: PMC10291819-13287 2023 3380 MOESM11 ESM.pdf-14-NTRK2 NTRK2
Species: Homo sapiens
Database: Enrichr library Rummagene kinases
Study: PMC10291819
Set type: gene sets mined from supplementary tables of open-access papers
Resource: https://rummagene.com/

Genes (30):
- COL16A1 (collagen type XVI alpha 1 chain)
- OTULINL (OTU deubiquitinase with linear linkage specificity like)
- PAX9 (paired box 9)
- PIWIL4 (piwi like RNA-mediated gene silencing 4)
- RFX8 (regulatory factor X8)
- PCDHB9 (protocadherin beta 9)
- CKB (creatine kinase B)
- HOXB8 (homeobox B8)
- MMP2 (matrix metallopeptidase 2)
- ERICH2 (glutamate rich 2)
- EGR3 (early growth response 3)
- CNIH3 (cornichon family AMPA receptor auxiliary protein 3)
- RANBP2 (RAN binding protein 2)
- RAB3IL1 (RAB3A interacting protein like 1)
- TMEM169 (transmembrane protein 169)
- PTPN20 (protein tyrosine phosphatase non-receptor type 20)
- PPARGC1A (PPARG coactivator 1 alpha)
- CSDC2 (cold shock domain containing C2)
- OPCML (opioid binding protein/cell adhesion molecule like)
- ACKR4 (atypical chemokine receptor 4)
- SLIT3 (slit guidance ligand 3)
- IL15RA (interleukin 15 receptor subunit alpha)
- FOXC1 (forkhead box C1)
- DLEU7 (deleted in lymphocytic leukemia 7)
- TNFRSF1B (TNF receptor superfamily member 1B)
- PCDHB10 (protocadherin beta 10)
- EPHB1 (EPH receptor B1)
- COL6A1 (collagen type VI alpha 1 chain)
- NPR3 (natriuretic peptide receptor 3)
- LTBP2 (latent transforming growth factor beta binding protein 2)
